Transcription factor: TRERF1 (transcriptional regulating factor 1)
Species: Homo sapiens
Database: ChEA3 tissue library, urinary
Content: genes co-expressed with the factor in samples of this tissue

Co-expressed genes (300):
ATP8B1, ARID1B, SERINC5, IKZF2, SAMD12, FRY, FER1L4, TRAK1, MAML3, ARHGAP32, ARFGEF3, TBX3, ARFGEF1, CTNND1, VPS13D, EHF, SHROOM2, NPAS2, CYP4F12, BTBD16, RPL37P1, ZNF846, AGO4, PTK6, PIK3C2B,
TANC2, NFAT5, RAPGEFL1, DGKH, ACOXL, TMC7, SORL1, DENND2D, JMJD7-PLA2G4B, ST3GAL5, SGPL1, CCSER1, RP11-255H23.2, DGKA, BCAS1, RPS27P1, NF1, TMPRSS4, CROT, HECTD2, SLC14A1, CRIPTOP5, TET3, KMT2C, ZNF440,
PPFIBP2, ANKMY1, MCTP2, FAM174B, CHD3, SDR42E1, MADD, SPG11, ENTPD3, PGAP1, NDUFS5P1, MAP3K5, PBX1, PUM2, ZMYND8, CYP4Z2P, USP31, RP1-95L4.2, LRBA, ZNF552, ZDHHC20, SIDT1, ACP6, ZBTB7C, EEF1DP3,
ARID2, PADI3, TC2N, RP5-1049G16.4, USP34, AP000769.1, PAN3, CDC42EP3P1, MAPK10, MST1R, TET2, NCOA3, TNFAIP2, BICRAL, RP11-354B3.1, RP11-507K12.1, SLC68A2P, KIAA1217, FOXQ1, INSYN2A, LONP2, BLTP1, CAB39L, KLF5, VIPR1,
RELCH, STK32A, ACER2, BMP3, RAB11FIP1P1, FAT1, BNIP3P39, RP11-332O19.2, GTF2I, RREB1, ZMYM2, MAST4, PPIP5K1, CYB5R2, ERBB3, TP63, LCOR, TMEM154, TSHZ2, ZNF586, KRTAP5-7, RP11-420A21.1, DUOXA1, GRHL2, RALGAPB,
SMAD6, PLEKHA7, WSCD2, NIPAL2, REL, ANKRD50, DTX4, SP1, PCED1CP, OMG, ARAP2, INPP4B, PROM2, NCOA2, ZNF528, TATDN2P2, NPEPPS, ZNF561, TMEM63A, PTK2, NBEAL2, HSD17B2, MCC, MOB3C, CACNA1D,
SMG1, SMG1P1, NPAP1, SPRED2, RP11-556O9.4, SOS1, PTPRS, VSIG2, ZNF626, TNKS2, RP11-274B21.1, WDR74, COX6CP18, BICDL2, KRTAP5-9, DOCK1, RP1-37M3.8, ZNF439, POF1B, DHRS2, ZNF91, INPP4A, ADNP, MARK3P1, MECOM,
ADAD1P2, GCNT4, NADSYN1, RP13-104F24.1, HPGD, OSBPL2, ARHGEF11, POLR2J2, ARHGAP27, RABGAP1L, BRAF, RP11-108M11.3, SYT8, CARD11, SH3TC2, FRYL, MSI2, ZNF160, NT5C2, KLF3, SLC38A2, UGT1A13P, DDX18P5, HS3ST1, BNIP3P26,
LNPEP, AC006461.2, CDK13, GAPDHP42, SCGB2B3P, STK24, BLCAP, FARP2, KARS1P1, RP11-386M24.5, LRATD1, IRS1, RPL17P25, TNNI2, BNIP3P8, ELK4, OXR1, ACOX3, SSH3, FOXA1, ATOSA, CTD-2331H12.5, RNF213, DUOX1, RBL2,
ETV6, SPIDR, BRWD1P3, RFX7, EMP2, DDI2, KDM5B, SMAD3, TMEM181, PPARG, SRCIN1, CMYA5, RP1-315G1.1, GS1-165B14.2, VPS13B, ESRP2, VWA8, EVPL, CTD-2024I7.1, SLC23A2, SYTL1, EXOC6B, IKBKB, CORO2A, ZNF75BP,
ESRP1, VPS13C, ZNF321P, INAVA, SYTL2, OR5P3, EHBP1L1, RP13-104F24.3, RALGAPA2, BNIP3P16, RP11-38O23.3, SACK1F, SZT2, OR5P1P, ABHD17C, NAALADL2, SMG1P3, PSME4, CDC42BPG, RP11-180P8.4, FAM110C, BAZ2B, CASZ1, DNAAF9, RP11-393I2.2,
HS6ST3, SRC, GSDMB, RP11-32A1.2, ZDHHC13, CYP19A1, EP400, KHNYN, RP11-22B10.3, ADGRF1, RP11-8L18.3, RP11-188C12.2, RP11-22C11.1, TMEM184A, RP11-295B17.6, ZNF737, CYP4B1, CENPUP2, ZNF808, RP11-631M21.7, ASH1L, ATAD2B, ZMIZ1, RP11-995C19.2, CHD9
